Gene list: PMC4669955 F2
Species: Homo sapiens
Database: Enrichr library PFOCR Pathways 2023
Study: PMC4669955
Set type: genes read from a pathway figure of a published paper
Resource: https://pfocr.wikipathways.org/

Genes (10):
ABI1, ABL1, ABL2, CXCR4, DAB1, MTOR, RBPJ, RHO, SRC, TRIO
